Organism: Homo sapiens
Source: Harmonizome dataset DisGeNET Gene-Disease Associations
Set type: disease
Association: gene-disease associations curated from genetic association studies
Measurement: genetic association by data aggregation from genome-wide association and other genetic association studies

Genes (268):
ABCB1, ACSBG1, ADAM22, AGO2, AICDA, ALK, APOB, APOC3, ARF1, ARHGDIB, ATF3, ATF5, ATM, ATN1, B2M, BATF3, BCL11A, BCL2, BCL3, BCL6, BLNK, BORCS8-MEF2B, CA9, CACNB2, CASP3,
CCL17, CCL22, CCL5, CCN2, CCNE1, CD14, CD163, CD19, CD274, CD38, CD40, CD40LG, CD47, CD58, CD68, CD79A, CD79B, CD83, CD86, CD99, CDKN1A, CDKN2A, CEBPD, CFLAR, CHRDL1,
CIITA, CKAP4, CSF1R, CTLA4, CTNNB1, CXCL9, CYBB, CYLD, CYSLTR1, DECR1, DOK2, DPP4, DVL3, EBF1, ELF1, EPHB2, ERAP1, ETFA, EZH2, FAS, FCER2, FHIT, FOS, FOSB, FOXO1,
FOXO3, FOXP3, FSCN1, FUT4, GAL, GATA2, GATA3, GCSAM, GEM, GJB2, GNE, GNG7, GRAP2, GRHL3, GSK3B, GZMB, HARS1, HDAC1, HDAC11, HERPUD1, HGF, HGS, HLA-A, HLA-C, HLA-DPB1,
HLA-DRA, HLA-DRB1, HLA-G, HSP90AA1, HSPB1, HSPB2, HSPB3, HTR5A, ICAM3, ID2, IFNG, IGF1, IGF1R, IGH, IGK, IGL, IL10, IL13, IL15, IL2, IL3RA, IL4, IL6, IRAK1, IRF4,
IRF5, ISYNA1, ITK, JAK2, JCHAIN, JUN, JUNB, JUND, KIR3DL1, KLF4, KLHDC8B, KRT20, LAG3, LCK, LDLR, LEF1, LGALS1, LIPC, LMNA, LPL, LTA, LYPD4, MAL, MAML2, MAOA,
MAP3K14, MAPK1, MBTPS1, MDC1, MDM2, MEF2B, MET, MICB, MME, MS4A1, MSC, MSR1, MST1R, MT-CO2, MUC1, MUM1, MYC, NCF1, NFKB1, NFKBIA, NIPBL, NKX2-2, NOTCH1, PAX5, PCNA,
PDCD1, PDCD1LG2, PDIK1L, PDLIM2, PDLIM7, PIK3CA, PIK3CB, PIK3CD, PIK3CG, PIM1, PIWIL1, PIWIL4, PML, POU2F2, PPP1R2C, PRDM1, PSMB9, PTGS2, PTP4A2, PTPN1, PTPRC, PVALB, RABGEF1, RAP1A, RAPH1,
RBM45, REL, RELB, RIF1, RIGI, RPE65, RPL17, RPL17-C18orf32, RTEL1, RYBP, S1PR1, S1PR2, SATB1, SDC1, SEC31A, SEMA6A, SEPTIN9, SIM2, SIRT1, SKAP1, SLC12A9, SLC16A3, SLC16A4, SLC22A2, SLC27A4,
SMUG1, SNAP25, SNCA, SOAT1, SOCS1, SOCS3, SOD2, SPATA2, SRSF5, SST, SSX2, SSX2B, STAT1, STAT3, STAT5A, STAT5B, STAT6, STXBP2, SYK, TBC1D9, TBPL1, TCOF1, TERF2, TERF2IP, TIE1,
TIMP3, TNF, TNFAIP3, TNFRSF14, TNFRSF17, TNFRSF8, TNFSF8, TOMM20, TP53, TP63, TRAF3, TXN, UGT1A1, UVRAG, VEGFA, WDR11, XPO1, ZFHX3

Gene set: Classical Hodgkin'S Lymphoma
Link: https://www.disgenet.org/browser/0/1/0/C1333064
